Factor: RARA (retinoic acid receptor alpha)
Organism: Homo sapiens
Source: ChIP-Atlas target genes
Method: ChIP-seq peaks within 1 kb of the transcription start site, averaged over public experiments; at most 1,000 genes are listed

Genes ranked by mean peak score (1000):
ZNF335, RABL2B, RABL2A, RWDD1, PSMD1, MAPKAPK5, NME6, CACTIN, NUP85, SUDS3, POLR3F, DZANK1, EFTUD2, DNAAF19, NVL, IPO13, DYNC1LI2, VDAC2, HSPA9, GOSR2, VTI1B, PSMG2, CEP76, NUP205, MRPS7,
GGA3, POLR2E, HADHB, HADHA, RPL21, NCLN, TBCK, AIMP1, EXOSC5, BCKDHA, C19orf48P, BLCAP, DCTN1, REXO1, TSNAX, ATP5MG, SLC35B1, STAM, TSN, STAM2, SEC61B, ALG2, FARSB, PSMD12, LYRM4,
FARS2, SRD5A1, PNO1, PAK1IP1, C6orf52, RBBP5, UPF2, PES1, SKP1, IRGQ, COXFA4, ZNF576, COX7A2L, CAPRIN1, ISCU, ACTR10, ZRANB2, RBKS, BABAM2, TTC8, SUPV3L1, SART3, DRC9, DPH6, VARS1,
GOLGA5, PI4KB, TMED1, RPL35A, RPS23, ATP6AP1L, RPS12, SMC2, ANAPC7, MRPS5, MTNAP1, RABGGTB, SELENOF, HS2ST1, VCF1, USP1, PCBP1, PDAP1, BUD31, EIF4ENIF1, UFM1, ADK, XPNPEP3, ST13, RPS27A,
CLHC1, AP3M1, ICE1, PROSER1, NHLRC3, BAG6, COMMD1, CCT4, SF3B3, COG4, OSGEP, APEX1, RPS29, PAF1, TM9SF1, NEUROG2, DDX39B, ZGPAT, ARFRP1, LRR1, NEUROG3, PTGES2, PIN4, NDUFA10, SUCLG1,
OAZ3, MRPL9, MTRNR2L8, UBE2I, HES1, PDE12, MTRNR2L2, ARHGAP11A-SCG5, ARHGAP11A, TAF9, RAD17, AK6, RARB, STK36, RNF25, MRTO4, EMC1, SKIL, SPATC1L, VEZT, FGD6, EIF2S3, GADD45GIP1, RPL7, RDH10,
SEC11C, BICRA, CDC73, FLOT1, SP2, PMAIP1, UQCC4, HOXA4, RPN1, NDUFS7, GTF3C4, DDX31, GORAB, NEUROG1, SH2B1, ATOH1, CNPY2, RARA, DHRS3, KAT6B, BNIP3, ZNF383, BBS9, GPR108, NEURL2,
CTSA, IGFBP2, MRPL38, GLT8D1, TTI2, PDHX, APIP, WDR74, ZNF746, PCBD2, HOXA2, DNM2, TPRA1, ID2, ANKLE2, P4HB, TEPSIN, NDUFAF8, MINDY2, ALKBH5, RPS10-NUDT3, RPS10, NPAS4, AXDND1, CCNDBP1,
TBX2, CLGN, RAB5B, KANSL3, STX18, ZFHX3, DONSON, DOLPP1, CAMTA1, HSPA1B, CBFA2T2, PDHB, SP5, ATF6, TLE4, ANK2, OTUD7B, UPF3A, RBPJ, KATNB1, PANK2, CCDC174, FRA10AC1, ZNF687, PGK1,
HUS1, SMARCD2, RFX1, XKR7, PRUNE2, DUSP6, MTMR4, QPRT, GATA4, FOXP1, NRL, SRSF11, DPP9, TBX3, ALKBH7, CNOT2, ANKHD1-EIF4EBP3, ANKHD1, MRPS31, KIF21B, LRRC40, ARRDC4, ST18, PDE4D, NFKBIA,
ARSG, SPCS1, TLE2, HOXA3, IQSEC3, POLDIP3, TNFRSF19, RMND5A, DCAF11, SP1, NR2F1, RARG, PCNA, ZNF608, OSBP, PPCDC, ZFHX4, MRPL34, INSM1, STIP1, RNF207, SOD2, ATP5F1B, SLC45A4, CBX3,
MDM2, LPCAT3, KMT5A, KAZALD1, RUNX1T1, CS, MACROH2A1, GPCPD1, HNRNPD, MALRD1, SMIM20, CRLS1, EVI5L, GRSF1, NELFA, EIF2AK3, MTF2, PPP6R3, NTMT2, GADD45G, TMEM70, KCNAB2, POLG, PKN2, KNL1,
HEXIM2, DAGLB, SHF, MLEC, MYRIP, ANKRD28, FBXO31, CCDC43, SACM1L, SMG6, KDM3A, PRMT5, RBBP7, EIF3D, SLC30A4, DIABLO, SREBF1, NLK, RAB37, COX5A, ZNF503, RHBDD1, RTN4, SERPINE1, CBX5,
CEP41, HNMT, HMGB1, SERPINB1, NKD1, TMEM101, USP17L5, USP17L30, USP17L29, USP17L28, USP17L27, USP17L26, USP17L25, USP17L24, ARHGEF10L, NCOA2, G3BP1, EFEMP2, CDS2, EIF4H, USP42, ARID4A, DUSP9, KIAA0319, ILF2,
PNKD, TXNDC11, TDRKH, HTR5A, AIFM2, TRIB1, ID1, SEC14L1, HIBADH, WTAP, ZNF76, LUC7L2, PRKACA, ARHGAP4, MBD2, KMT2A, ROGDI, NRSN2, NR2C1, BFSP1, TOP2A, DYNLT4, BTBD19, TIGD1, EIF4E2,
CPSF4L, HMGCS1, IQGAP2, RNF149, NEDD9, PRDM10, USPL1, SH3BP2, IRF9, PIKFYVE, FAM107B, ING1, GOT1, TBL1X, INAFM2, TMEM60, PHTF2, RASSF2, LRCH4, FBXO24, EIF1B, HES3, BHLHE40, CCDC88A, TUBGCP3,
ANKS4B, NANP, B4GAT1, CYB5R4, LCK, ACYP1, CHD8, HNRNPA2B1, MAF1, SCAP, ADM, CMSS1, GFOD1, EPM2A, EXOSC4, YTHDF2, STX16, CASC3, TSPAN4, TUBB4B, MFSD11, HPCAL1, LBX2, FAAP24, CEP89,
POLR3E, ICAM1, PCTP, PARK7, SEPTIN9, PRDM12, PCGF1, TCHP, ANP32E, DLC1, DCAF7, CELSR3, MPND, ADAP1, NEO1, HSP90B1, ZC2HC1C, HOXB4, LTBR, DUSP12, UBE2C, SRCAP, LOC730183, GPATCH8, IRS1,
CALM2, GBA1, BRWD1, HNRNPC, TANK, MEPCE, TRAF4, ATP23, MPV17L2, SLC25A19, CDC42EP3, ABHD2, BMAL1, SHB, CLK1, CLCN3, CCDC59, H4C12, MVD, HSPE1-MOB4, HSPE1, HSPD1, CYCS, LPIN1, ZNF148,
DDX1, HECTD4, ZCCHC3, SNX3, NCBP2AS2, NCBP2, MTRF1L, PRR14, YARS1, S100PBP, ZCWPW1, HOXC5, LRRC59, CCDC107, DNAJB1, POLR2J3, TMEM94, KIAA0319L, TMPPE, GLB1, HNRNPUL1, TCF4, SERPINB9, ZNF740, CSAD,
TCERG1, GGT1, ARIH2, KPNB1, FMC1-LUC7L2, FMC1, PEX14, CSRNP1, CMTR1, NKIRAS1, CFAP418, GLRX5, NFE2, ZBTB18, ARHGAP24, STAT3, FILIP1L, KHSRP, NAT8, WBP1L, BAZ1B, JUP, FAM227B, DTWD1, STARD4,
NRSN1, LIN28A, ACVR1, GATD3B, GATD3, CIC, ETV4, MYADM, DSCAML1, NBPF1, MSMO1, ATXN1L, ELOVL6, RSRC1, NCOA7, FBXO41, CCNL1, POLR3A, RAI14, CCPG1, PIERCE2, VOPP1, LAPTM5, LNPEP, RAB11A,
MBD6, ARID5A, TRIP4, DCP1A, NUF2, PXMP4, MFSD6, CEBPE, SRSF2, KAT7, ZNF219, SLX1B, SLX1A, FASTKD1, BOLA2B, ARHGEF1, SKIC2, NELFE, DYNLT1, CD24, PSMD9, HPD, HINT2, TOMM40, SIRT4,
MEF2C, USP3, ACTL6A, TMEM9, IL6ST, SPIN1, TLN1, CREB3, L1CAM, CPVL, RGS12, SLC7A5, PSMD3, MANF, HOXC6, HEBP2, MRPL4, HBP1, RASSF5, LONRF3, SKA2, PRR11, C3, OTUD4, CDCA7L,
GFRA3, RPS24, CALR, REC8, PARP2, GLRA1, HMGN4, CLTC, LZTFL1, TMEM86A, SLCO4C1, ADAM17, GTF2H2C_2, GSTA4, METTL13, TOP2B, PKDCC, TRIM44, HSPA5, AK2, FASTKD4, RBM15, BOLA2, BHLHA15, RAD50,
LOC100289561, HOXC4, ARMC1, HNRNPL, PLEKHA6, AP3M2, CNPY3, PGP, C16orf54, CLDN2, ELF1, LDLR, RPS6KA1, TRAPPC14, MFN2, CHN2, KDM1A, NR1D2, PEX3, CPLX2, ADAT2, STK38, AOPEP, UBAP2, NBN,
TIGD2, OPA1, PSMF1, ADRM1, CABIN1, C1RL, BAIAP2, PKM, H6PD, DYNLL1, STT3A, IARS1, ERRFI1, C11orf24, PXYLP1, PTGES3, CYBA, TXNRD1, DIAPH1, YIF1A, BRD2, TMEM259, SPSB3, PARL, H4C8,
KEAP1, SNRPF, NCDN, POR, H2AZ2, ZNF292, SPECC1, KMT5C, BOLA2-SMG1P6, BIN2, USP15, SLC24A1, INTS14, IQCH, AAGAB, AKIRIN1, RPS6KB2, IBTK, PWWP2A, GTF2H2, RFESD, GBE1, SLC11A2, CYP1A1, RNASEH1,
KAT6A, ZBTB45, E2F3, SERTAD2, NADK, NBEAL2, H4C15, H4C14, MAPKAPK3, CISH, TBC1D8, FAM162A, MIX23, TMCO6, ADGRG3, GATAD2A, DENND4B, MAP3K3, SEMA5B, MFSD8, ITFG2, ABHD18, AKAP1, MED9, CDKN2D,
MTHFD1L, CEP70, TLE3, PIWIL2, VIRMA, TMBIM6, GRHL3, SH3TC1, SEPTIN2, HDLBP, ACAT2, WDR25, WARS1, TMEM222, DIAPH3, MAN2C1, LEKR1, CNOT1, SPAG7, NIBAN2, ZNF77, AGT, GTF2H2C, ZFYVE21, XRCC3,
HESX1, MAD2L1BP, PIK3AP1, DZIP3, CIP2A, MTHFR, WBP4, NME1-NME2, NME1, DGKZ, WNT10B, PTP4A2, CD38, TOM1L2, DRC3, SLC35E2A, EIF4A3, CLIC4, PLIN2, DRAP1, C11orf68, GRWD1, SRPRA, UGT2A3, NFE2L1,
FGFRL1, FAM110A, TMEM217, TBC1D22B, MTRFR, LFNG, IDH1, FGR, MED23, RPS8, RNF139, GFER, MTMR12, HNRNPA1, TRMT6, MCM8, BCAR3, SLC25A25, H4C3, TMX2, MED19, PEX2, KLF17, TRIAP1, FLAD1,
ZDHHC4, MIA2, FGA, OTX1, MRPS23, SERPINB6, CX3CL1, STMN3, RNF34, H2AX, MSANTD4, DDX3X, CLK2, VANGL2, TOB2, ZC3H6, ARFGAP2, PCK1, ELMO1, SLC51B, IFRD2, PDK2, AURKAIP1, BNIP2, DUS1L,
C6orf89, KATNA1, UBL7, TOP1MT, PLEKHA7, PHF8, RCL1, PPP1R13B, THUMPD3, PMPCB, SDE2, SLC25A6, NFE2L2, C6orf136, IL27, SLC33A1, ZNF341, BDH1, MLLT11, CDC42SE1, TBCCD1, MGST2, ASB1, SLC25A45, HAL,
SHFL, TRAF2, RECQL, GOLT1B, STK11, SPATA1, MCU, DENND2D, TEDC1, BZW2, TIMM44, LEMD2, UGP2, HERC5, NREP, KBTBD2, TRABD, SAXO2, FNTA, EFL1, CTNNB1, RXRA, PPIB, AHCY, PA2G4,
PACSIN2, IST1, CIPC, PHPT1, RBM25, MVK, R3HCC1, UPP1, ATF3, FDFT1, ACACA, ZNF414, COQ10A, LRRC45, CENPX, UROD, HECTD3, GDPGP1, CIB1, ZBTB20, ABCA12, RCOR3, SRRM3, PLCB2, LRRC37A3,
MC1R, DROSHA, C5orf22, RASGRP2, CDC25C, DUSP4, TLX2, HHAT, MYT1L, BOD1L1, DDIT4, FAM120B, NMNAT1, LZIC, SRP9, GMEB2, ZBTB17, TMEM248, RGPD2, RGPD1, RPLP0, PPP2R5A, METTL26, FDPS, CENPA,
PIM1, MAP2K1, SLC39A13, NOTCH2NLC, LIX1, PIP4P2, NUDT15, RBM27, H4C11, USP32, JAK3, BOLA3, PRDM1, CLCN6, IFNGR1, SAR1B, SNRPD2, QPCTL, KCTD2, ATP5PD, SIPA1, TRDMT1, DMD, BRAP, ACOT2,
ACAD10, GABRB2, ANAPC5, SECISBP2L, BARHL1, DNAJB2, SF3A3, RFWD3, MRPS15, ATXN2, EXD1, EPHA10, CHP1, TCF19, CDK5RAP1, CCHCR1, TBL3, FRYL, DNAJB5, S100A2, HNRNPF, NAIF1, ARL6IP1, TBC1D10B, MYL11,
EIF4A1, C18orf32, VAV1, ASNS, TAGLN2, SHC1, CKS1B, ZNF212, C4BPB, EEF1B2, ERLIN2, BUD13, ARL4A, ANKRD13D, SEC31A, TARS1, LMO7, TMEM41A, EIF2D, ZNF3, NDFIP2, LDHA, TEFM, UAP1, SNAPC5
